GO term: negative regulation of response to drug
Species: Candida tropicalis MYA-3404
Database: Gene Ontology annotations
Description: Any process that stops, prevents or reduces the frequency, rate or extent of response to drug.
Identifier: GO:2001024
Parent terms: is a negative regulation of response to stimulus; is a regulation of response to drug
Regulates: negatively regulates response to xenobiotic stimulus
Child terms with annotated genes: negative regulation of cellular response to drug (1)
Aspect: biological process
Evidence codes: IEA electronic annotation

Genes annotated directly (1):
- CTRG_00777 (uncharacterized protein): acts upstream of or within, IEA

Further genes annotated to more specific terms (1):
STB5
